Glycogen storage disease type 7
Homo sapiens, Enrichr library Rare Diseases AutoRIF ARCHS4 Predictions

Set type: genes associated with a disease
Resource: https://amp.pharm.mssm.edu/geneshot/

Genes (200):
KIF1C, TPCN1, PGM1, KIAA2013, PRKACA, DHRS7C, OGDH, SURF4, ZNF865, LAMP1, MAPKAPK2, SLC12A4, TRIP10, MAT1A, NUCB1, SGCA, MYLK2, MYOZ1, PEBP4, UCP3, DNM2, ATP2A1, BLTP2, MGAT4B, ACSM5,
SLN, NDST1, DLST, WDTC1, ANAPC2, TCEA3, SYPL2, CORO6, TMOD4, ESRRA, SVIL, MYH2, NOP9, CACNA1S, UPF1, COQ8A, MINK1, CERS2, GYS1, STAC3, TGOLN2, NOMO1, MYBPC2, LMOD2, PGAM2,
ANO6, ISY1-RAB43, TCAP, CRAT, ASB10, NT5C1A, FHL3, PSAP, C10orf71, RPL3L, SMCO1, F2, ANKRD23, USP19, APOC1, ADSS1, RYR1, ENO3, RP5-966M1.6, IGF2R, SHISA4, TLN1, FURIN, ADIPOR2, DNASE1L1,
LRRC14B, MYF6, SDF4, ANXA11, PACSIN3, HJV, SEC61A1, TMBIM1, ARHGEF10L, PPP1R3C, EPHX1, ZDHHC5, SMTNL2, KLHL38, MYBPC1, MST1, CKM, CLPTM1, FBP2, PPDPFL, SMTNL1, DCAF6, ACO2, SLC4A2, CYP27A1,
IL13RA1, NOMO2, STBD1, PFKFB1, TNS3, PLXNB2, JPH2, KLHL41, SERPINA1, ALDH4A1, NAGLU, SMG5, TMEM63B, PPP1R3A, SLC39A7, ABCD1, TMEM127, P4HB, RXRA, RRBP1, PNPLA6, ACTA1, MGAT1, TBC1D9B, OBSCN,
KIF13A, MOGS, SLC38A10, PACSIN2, ACADVL, MYOT, TAOK2, TMEM38A, ASGR2, TOM1, MYPN, INF2, TNNT1, MYO18A, LASP1, GRINA, ALPK3, PC, PLEKHM2, INPPL1, MFN2, MYL1, FYCO1, DUSP13B, GLUD1,
CLUH, TRDN, GANAB, TNNI2, ILRUN, GNS, GAA, FHOD1, GRN, ATP2A2, POR, TRIM54, TNNC2, BAG6, SUPT6H, LRP5, ACSS2, C4A, WDR81, SQSTM1, FLII, AGPAT3, MYADML2, LDHD, EHBP1L1,
ACSL1, COX6A2, FITM1, CA3, TNNT3, FGB, ATRN, PERM1, EIF4G1, DUSP3, SEC16B, ARHGEF11, SYNPO, AKT1, SCN4A, HDLBP, KHNYN, H6PD, XIRP2, RNF123, NFE2L1, CASQ1, PAH, OPTN, TXLNB
